Organism: Caenorhabditis elegans
Source: WormEnrichr library Phenotypes WormBase 2018
Set type: genes associated with a phenotype

Genes (37):
snfc-5, glp-1, daf-16, gcn-2, scl-1, anr-7, rad-7, pbrm-1, clk-2, Y60C6A.2, swsn-1, hda-2, lem-3, ercc-1, umps-1, xpa-1, rad-23, xpc-1, rad-4, rad-9, ogt-1, ZK355.8, F35E12.2, xpg-1, xpf-1,
polh-1, dvc-1, hda-3, swsn-4, csa-1, rad-8, csb-1, isw-1, tre-1, smk-1, uvs-1, swsn-7

Set: organism UV hypersensitive WBPhenotype:0000275
